regulation of cholesterol import
Xenopus tropicalis, Gene Ontology annotations

Any process that modulates the rate, frequency or extent of cholesterol import. Cholesterol import is the directed movement of cholesterol into a cell or organelle.

Identifier: GO:0060620
Parent terms: is a regulation of cholesterol transport
Regulates: regulates cholesterol import
Aspect: biological process
Evidence codes: ISS sequence or structural similarity

Genes annotated directly (1):
- lamtor1 (late endosomal/lysosomal adaptor, MAPK and MTOR activator 1): acts upstream of or within, ISS
